Organism: Arabidopsis thaliana
Source: Gene Ontology annotations
Aspect: cellular component
Evidence codes: IEA electronic annotation

Genes annotated directly (2):
- AT1G05780 (Vacuolar ATPase assembly integral membrane protein VMA21-like domain-containing protein): located in, IEA
- AT2G31710 (Vacuolar ATPase assembly integral membrane protein VMA21-like domain-containing protein): located in, IEA

GO term: endoplasmic reticulum-Golgi intermediate compartment membrane
The lipid bilayer surrounding any of the compartments of the endoplasmic reticulum (ER)-Golgi intermediate compartment system.
Identifier: GO:0033116
Synonyms: ER-Golgi intermediate compartment membrane
Parent terms: is a bounding membrane of organelle; part of endoplasmic reticulum-Golgi intermediate compartment
